# Transcription factor: other

Organism: Caenorhabditis elegans
Source: WormCat

Genes (33):
- aatf-1 (Protein BFR2)
- ctf-4 (WDHD1/CFT4 second beta-propeller domain-containing protein)
- dac-1 (Dachshund homolog dac-1)
- daf-19 (RFX-like transcription factor daf-19)
- dro-1 (Protein Dr1)
- E01B7.2 (uncharacterized protein)
- E02H1.5 (uncharacterized protein)
- egl-44 (TEA domain-containing protein;Transcription enhancer factor-like protein egl-44)
- ets-10 (ETS class transcription factor)
- F21D5.4 (HTH CENPB-type domain-containing protein)
- gmeb-1 (SAND domain-containing protein)
- gmeb-2 (SAND domain-containing protein)
- gmeb-3 (SAND domain-containing protein)
- grh-1 (GRHL1/CP2 C-terminal domain-containing protein;Grainyhead-like protein 1 homolog;Grh/CP2 DB domain-containing protein)
- K07A12.1 (Nulp1-pending protein)
- lin-54 (CRC domain-containing protein;Protein lin-54)
- mbf-1 (HTH cro/C1-type domain-containing protein)
- mef-2 (MEF2 transcription factor homolog)
- mog-7 (GCF C-terminal domain-containing protein)
- myrf-1 (Myelin regulatory factor homolog 1, N-terminal)
- nhr-246 (CHK kinase-like domain-containing protein)
- nhr-93 (Nuclear Hormone Receptor family)
- plp-1 (Transcriptional activator plp-1)
- R10E11.6 (EF-hand domain-containing protein)
- R12B2.2 (Golgin-45)
- snu-13 (Small nuclear ribonucleoprotein associated homolog 13)
- spe-44 (Transcription regulator spe-44)
- T01C3.2 (Transcription and mRNA export factor ENY2)
- T07D4.5 (P53 and DNA damage-regulated protein 1)
- T07F8.4 (ELM2 domain-containing protein)
- tsct-2 (Flocculation protein FLO11;Serine-rich adhesin for platelets)
- unc-3 (Transcription factor unc-3)
- Y53C10A.15 (Major sperm protein)
